Transcription factor: TBR1 (T-box brain transcription factor 1)
Species: Homo sapiens
Database: ChEA3 tissue library, adipose
Content: genes co-expressed with the factor in samples of this tissue

Co-expressed genes (300):
HAUS5, SLITRK5, GRM3, GRIN2A, MTTP, LLNLF-187D8.1, ERCC4, ZNF286B, PIGR, ADH6, RAD52, CEP41, VDAC1P8, PCSK6, SUZ12P1, CELF4, ZNF578, RP11-350G24.2, ASB15, RIPPLY3, FAM110B, RP11-480O10.2, RP5-994D16.11, SYT14, KIAA1210,
RP11-93O17.2, RP11-334E6.2, RPS2P45, ANKS1B, ACSL6, GINS4, CTSLP2, RP11-473P24.2, TOX4, CPEB1, SHOX, HMGN1P14, SPATA17, AC073055.2, CDH7, PCNX2, RPS3AP46, RP11-628J14.1, LRRC4C, PAK3, MARVELD3, CCNI2, ALG14, GJD2, SKIDA1,
AMER3, RP4-569D19.5, UBTFL9, TRIM41, FAM234B, RUNX3, CNKSR2, HEPACAM, MOGAT3, ZNF527, RSRC1, RAD51C, SYT12, GPR35, ZNF570, ZNF100, CTD-2369P2.10, ZNF66, COA6, EFCAB11, OSBPL6, ONECUT2, RND2, PCDHB9, SPATA4,
MS4A10, PCDHB1, OCLN, CYP1A2, GDPGP1, GABBR2, PITX1, ANK3, DNMT3A, KXD1, SRCIN1, ZNF70, BCDIN3D, PRRT2, IL5RA, TRIM72, SLC15A1, ZNF284, ACVR2A, MPZL3, AC091493.1, PGBD4, RP11-43P5.1, CTD-2062F14.2, TIAL1,
GPR85, LRRC69, PXMP4, STRIP2, CNR2, CD47, HNF1B, RP11-617J18.1, TNFRSF13C, EYA1, AFMID, SRSF6, PDGFA, ZNF268, NCALD, SDC3, ZNF414, GCNT4, FGF18, PRRG3, EPPK1, HINFP, CCDC180, SLC3A1, CDC42SE1,
ZNF688, CELF5, WNT3, PARD6B, KCNMB1, NUDT6, RPGRIP1, LRRC37A, AC000367.1, PIGX, NPFFR1, PAX1, PPARA, EGLN3, CPNE5, KAT7, RP11-229P13.2, RP11-38O23.4, KCNJ3, SLC17A8, RIC3, WDR31, RP11-503N18.5, ZNF836, ZNF280B,
ELAVL3, NPAS3, GBP1P1, KCNMB4, ANO5, MYOG, CFAP157, MIR1915HG, SHISA2, PLCE1, PDZD7, SENP2, CCR4, U2AF1L4, ARID3A, PPM1N, LIPH, CYCSP35, CACNG2, EEF1A1P14, DCLRE1C, MEMO1, B3GAT2, USP49, TIMM50,
AL513523.1, AL513523.2, PRLHR, KBTBD7, SLC60A2P1, BTBD7P1, LANCL3, C16orf54, MYO15A, CHST5, INTS6, HDAC9, SLC41A2, EMX2, EFR3B, STK31, COMMD4, NMD3, PPIL6, ZDHHC2, TMEM144, CAMK2B, FAM110D, ZNF333, SLC30A7,
BTBD9, FGF8, KAT8, ZBTB20, APOBEC3D, CDKL1, MMACHC, ZSWIM1, CACNA1A, RGS9, FAM76A, RNASEH2B, SLX4IP, PPIAL4G, PCDHA5, GPATCH2, SLC26A4, ZNF546, FANK1, NTNG1, BMPR1B, MRPS23, MYO3B, MIA2, ZNF652,
PTGIR, TRIM59, ZNG1E, SLC25A48, MIMS1, VRK3, SCUBE1, TMPRSS3, METTL2A, RP11-217O12.1, KSR2, DPF3, SHROOM1, NCAM1, MIXL1, ATP1B2, TBC1D7, RAB12, DPP6, DNASE1, SULT1A1, RP11-354K4.1, KCNJ2, SAMD12, KPNB1,
TNFSF13B, DLX6, PAX5, SCYL3, RP11-113I24.1, RBM41, RAP2C, PIAS2, KLLN, CD3G, MAFF, WDR36, PCDH17, MON1B, MTHFD2P1, SLC35F1, AHDC1, RALYL, MYO9A, MARVELD2, NAALADL2, TTLL5, SFI1, SYCP3, RBM23,
KICS2, PDE11A, METTL9, TFAP2C, CEBPZOS, CD226, APBA1, SUSD6, MIR9-1HG, H4C15, SERAC1, SLC14A1, GEMIN6, DCUN1D3, CSMD1, CENPQ, TEX21P, B3GNT7, HACE1, ADRB1, FBXL17, SLC25A45, TRIM38, TBX5, ARL4A
